Organism: Caenorhabditis elegans
Source: Alliance of Genome Resources disease annotations
Evidence codes: IEA electronic annotation

Associated genes (1):
- let-268 (Procollagen-lysine,2-oxoglutarate 5-dioxygenase): implicated via orthology, IEA based on PLOD1 (Hsa)

Disease: Ehlers-Danlos syndrome kyphoscoliotic type 1
An Ehlers-Danlos syndrome that is characterized by severe muscle hypotonia at birth, generalized joint laxity, scoliosis at birth, and scleral fragility and rupture of the ocular globe and that has material basis in homozygous or compound heterozygous mutation in the gene encoding lysyl hydroxylase (PLOD1) on chromosome 1p36.
Identifier: DOID:0080734
Synonyms: cerebral gigantism nevo type; EDS6; EDS6A; EDS VI; Ehlers-Danlos syndrome, hydroxylysine-deficient; Ehlers-Danlos syndrome, kyphoscoliotic type
Parent terms: is a autosomal recessive disease; is a Ehlers-Danlos syndrome
